# COPE

Organism: Homo sapiens
Source: miEAA, miRTarBase mature

microRNAs (3):
- hsa-miR-106b-3p
- hsa-miR-1301-3p
- hsa-miR-345-5p
